Organism: Homo sapiens
Source: miEAA, miRTarBase mature

microRNAs (24):
- hsa-let-7b-5p
- hsa-miR-1180-3p
- hsa-miR-1207-5p
- hsa-miR-16-5p
- hsa-miR-183-5p
- hsa-miR-1909-3p
- hsa-miR-193a-3p
- hsa-miR-218-5p
- hsa-miR-3153
- hsa-miR-4311
- hsa-miR-4688
- hsa-miR-4763-3p
- hsa-miR-4802-3p
- hsa-miR-484
- hsa-miR-486-3p
- hsa-miR-6085
- hsa-miR-6721-5p
- hsa-miR-6722-3p
- hsa-miR-6733-5p
- hsa-miR-6739-5p
- hsa-miR-6743-5p
- hsa-miR-6783-5p
- hsa-miR-6789-5p
- hsa-miR-6813-5p

microRNA set: STIP1
